Gene set: Cervical intraepithelial neoplasia [CIN] [Cervical dysplasia]
Species: Homo sapiens
Database: Enrichr library PheWeb 2019
Set type: genes mapped to variants associated with a trait
Resource: http://pheweb.sph.umich.edu/

Genes (24):
APBB1IP, COL4A1, COX10, CSMD1, DEPTOR, EBF2, EDEM1, FOXRED2, GRM7, GTF2F2, HDAC4, HS3ST4, LINC01549, PTPN2, RIC3, RPTOR, SACK1A, SLC35B3, SLC39A10, SMIM19, SPRY2, TNFRSF10A, TNFRSF10D, ZHX1-C8orf76
